Organism: Homo sapiens
Source: Enrichr library Virus-Host PPI P-HIPSTer 2020
Set type: human proteins that interact, or are predicted to interact, with a virus or viral protein
Resource: http://phipster.org/

Genes (16):
ARHGEF4, ATM, B2M, BRCA1, CDK2, GRB2, SFN, SRC, STAT1, STAT3, YWHAB, YWHAE, YWHAG, YWHAH, YWHAQ, YWHAZ

Gene list: Human betaherpesvirus 5 membrane glycoprotein US3 (gene: US3)
